Gene-disease associations from all sources, text mining included, DisGeNET
Organism: Homo sapiens

Single coronary vessel disease: SERPINA5
Single cyst: PF4
Single interphalangeal crease of fifth finger: MASP1, RBBP8
Single lineage myelodysplasia: TET2
Single naris: GLI2, SHH, WNT3, SMCHD1, SERPINA1
Single right ventricle: PDE5A
Sinistrocardia: FABP3, GDF15
Sinoatrial Block: LMNA
Sinus of Valsalva aneurysm: FLNA
Sinus pressure: CSF2, LAMC2
Sirenomelia syndrome: SMOC1
Sister Mary Joseph's Nodule: ERBB2
Site-specific infective disorders of skin: GAST, GALNS, PAGR1
Six lumbar vertebrae: GPC4, GPC3
Skeletal Defects, Genital Hypoplasia, And Mental Retardation: ZBTB16
Skeletal Muscle Neoplasm: FOXO1, DLK1
Skeletal malocclusion: COL1A1, PAX7, TBX5, HDAC4, KAT6B
Skeletal muscle fibrosis: DNAJB6
Skeletal muscle paralysis: SNAP25
Skeletal muscle steatosis: COA8
Skeletal muscle tender: CASP3, CSF1R, CCL8, TLR2
Skeleton dysplasia: CHST3
Skewed maternal X inactivation: MED12
Skin Angiosarcoma: ETS1
Skin Diseases, Bacterial: FLG
Skin Diseases, Eczematous: FLG
Skin Diseases, Parasitic: RAG2
Skin Fragility-Woolly Hair Syndrome: DSP
Skin Lymphangiosarcoma: SMUG1
Skin Mastocytoma: KIT
Skin Nodular Basal Cell Carcinoma: MLANA, MMP9, SOX10, RTL1
Skin adhesion: ECM1, LAMB3
Skin and subcutaneous tissue disorders: SLC5A2
Skin blotches: TCF12
Skin dimple: DPAGT1, SOX9, UBA1, CDK13, ERGIC1
Skin dimple over apex of long bone angulation: ALPL
Skin flap necrosis: ANGPT2, VPS51, XK, NLRP1, SOSTDC1
Skin fragility with non-scarring blistering: KRT14, PLEC
Skin keratosis: FOXN1
Skin peeling/scaling (newborn): EDA
